Organism: Mus musculus
Source: Enrichr library MGI Mammalian Phenotype 2017
Set type: genes associated with a phenotype

Genes (24):
Aldh1a2, Arhgap35, Chd7, Cln8, Egr2, En1, Erbb2, Erbb3, Erbb4, Fbln1, Hoxa1, Tbx1, Lmo4, Neurog1, Nr6a1, Nrg1, Nrp1, Plxna4, Sall3, Smad1, Tfap2a, Tubb3, Vcl, Vegfa

Gene set: MP:0001056 abnormal cranial nerve morphology
